SCH 58261
Homo sapiens, Probes & Drugs

Targets (16):
- KDM4E (lysine demethylase 4E): biochemical pActivity 4.95
- ADORA3 (adenosine A3 receptor): antagonist; biochemical pActivity 5.92
- NPC1 (NPC intracellular cholesterol transporter 1): biochemical pActivity 5.24
- HSD17B10 (hydroxysteroid 17-beta dehydrogenase 10): biochemical pActivity 4.6
- ALDH1A1 (aldehyde dehydrogenase 1 family member A1): biochemical pActivity 4.85
- MAPK1 (mitogen-activated protein kinase 1): biochemical pActivity 5.2
- ADORA1 (adenosine A1 receptor): antagonist; biochemical pActivity 6.2; cellular pActivity 6.24
- CYP3A4 (cytochrome P450 family 3 subfamily A member 4): biochemical pActivity 4.5
- HPGD (15-hydroxyprostaglandin dehydrogenase): biochemical pActivity 4.75
- SMN1 (survival of motor neuron 1, telomeric): biochemical pActivity 5.65
- IMPA1 (inositol monophosphatase 1): biochemical pActivity 4.55
- RAB9A (RAB9A, member RAS oncogene family): biochemical pActivity 5.05
- TP53 (tumor protein p53): biochemical pActivity 4.75
- ADORA2A (adenosine A2a receptor): antagonist; biochemical pActivity 8.8; cellular pActivity 8.82
- ADORA2B (adenosine A2b receptor): antagonist; biochemical pActivity 6.25
- ALOX15 (arachidonate 15-lipoxygenase): biochemical pActivity 4.7
